Organism: Homo sapiens
Source: DisGeNET, curated associations
Class: Disease or Syndrome

Associated genes (5):
- CPLANE1 (ciliogenesis and planar polarity effector complex subunit 1): score 0.80; GENOMICS_ENGLAND, UNIPROT; 5 papers
- ARL3 (ARF like GTPase 3): score 0.30; GENOMICS_ENGLAND; 1 papers
- CEP104 (centrosomal protein 104): score 0.30; GENOMICS_ENGLAND; 1 papers
- KIAA0586 (KIAA0586): score 0.30; GENOMICS_ENGLAND; 1 papers
- AHI1 (Abelson helper integration site 1): score 0.30; GENOMICS_ENGLAND; 1 papers

Disease: JOUBERT SYNDROME 17
UMLS: C3553264
